Set: STAT3 and NFkB Activate Inflammation-Induced Tumorigenesis
Species: Homo sapiens
Database: Enrichr library Elsevier Pathway Collection
Set type: genes taking part in a curated pathway
Resource: http://www.transgene.ru/disease-pathways/

Genes (67):
IL1R1 TAB1 VEGFA JAK1 IL6R IL11 SRC SHC1 NFKBIA MSH2 EGF TNF ABL1 ELP1 MYD88 TRAF5 TNFRSF1A IRAK1 PTGS2 IL10RB CFLAR IL22 TRADD RIPK1 TYK2
RELA MMP2 BIRC2 MSH6 NFKB1 CHUK TRAF6 EGFR STAT3 MAP3K7 BCL2 TRAF2 IL1RAP HIF1A IL6 HGF MMP9 TWIST1 MCL1 IL6ST RAC1 IL11RA IL1B MAP3K1 CDH1
CCNB1 FGF2 ERBB2 IL22RA1 BIRC3 IRAK4 TNFRSF1B IKBKG JAK2 IKBKB BIRC5 MET CCND2 BCL2L1 MYC CCND1 REL
